# pheromone sensitivity: normal

Organism: Saccharomyces cerevisiae S288C
Source: Saccharomyces Genome Database phenotype annotations

Sensitivity to mating pheromones produced by cells of the opposite mating type.

Genes whose perturbation gives this phenotype (6):
- HXT11 (hexose transporter HXT11): overexpression, classical genetics, alpha-factor (0.625-10 uM) PMID:15022016
- NOP56 (snoRNP complex protein NOP56): overexpression, classical genetics, alpha-factor (0.625-10 uM) PMID:15022016
- PIK1 (1-phosphatidylinositol 4-kinase): overexpression, classical genetics, unchanged or very slightly increased sensitivity PMID:8194527
- PLP2 (Plp2p): overexpression, classical genetics, 73-80% reduction in transcription induction, as measured from a FUS1-LacZ reporter construct PMID:10749875
- POG1 (Pog1p): overexpression, classical genetics, no difference in zone of growth inhibition; strain background may account for the difference in sens PMID:25073408
- PPE1 (phosphoprotein phosphatase methylesterase 1): overexpression, classical genetics, alpha-factor (0.625-10 uM) PMID:15022016
